GO term: NAD+ biosynthetic process
Species: Xenopus laevis
Database: Gene Ontology annotations
Description: The chemical reactions and pathways resulting in the formation of nicotinamide adenine dinucleotide (NAD+), a coenzyme that interconverts with its reduced form, NADH, in many redox and catabolic reactions. NAD+ is derived from various sources including vitamin B3.
Identifier: GO:0009435
Synonyms: NAD (oxidized) biosynthesis; NAD (oxidized) biosynthetic process; NAD (reduced) biosynthesis; NAD (reduced) biosynthetic process; NAD anabolism; NAD biosynthesis
Parent terms: is a purine nucleotide biosynthetic process; is a nicotinamide nucleotide biosynthetic process; is a NAD+ metabolic process
Child terms with annotated genes: 'de novo' NAD+ biosynthetic process from L-tryptophan (4)
Aspect: biological process
Evidence codes: IEA electronic annotation; ISS sequence or structural similarity

Genes annotated directly (1):
- haao.L (3-hydroxyanthranilate 3,4-dioxygenase L homeolog): acts upstream of or within, ISS; IEA

Genes annotated directly: acts upstream of or within, IEA (8):
- aspdh.S (aspartate dehydrogenase domain containing S homeolog)
- naprt.S (nicotinate phosphoribosyltransferase S homeolog)
- nampt.L (nicotinamide phosphoribosyltransferase L homeolog)
- nmnat1.L (nicotinamide nucleotide adenylyltransferase 1 L homeolog)
- kynu.L (kynureninase L homeolog)
- nadsyn1.L (NAD synthetase 1 L homeolog)
- nampt.S (nicotinamide phosphoribosyltransferase S homeolog)
- qprt.L (quinolinate phosphoribosyltransferase L homeolog)

Further genes annotated to more specific terms (1):
afmid.L
